Organism: Homo sapiens
Source: miEAA, NPInter precursor

microRNAs (1):
hsa-mir-194-2

microRNA set: NONHSAG026220
